# lipoteichoic acid binding

Organism: Mus musculus
Source: Gene Ontology annotations
Aspect: molecular function
Evidence codes: IDA direct assay; IEA electronic annotation; ISO sequence orthology; ISS sequence or structural similarity

Binding to lipoteichoic acid.

Genes annotated directly (7):
- Nlrp6 (NLR family, pyrin domain containing 6): enables, IDA PMID:30392956; IDA PMID:34678144; IEA; ISO
- Dmbt1 (deleted in malignant brain tumors 1): enables, ISO
- Lbp (lipopolysaccharide binding protein): enables, ISO; IEA
- Cd14 (CD14 antigen): enables, ISO; IEA
- Tlr2 (toll-like receptor 2): enables, IDA PMID:19931471
- Cd6 (CD6 antigen): enables, ISS; IEA; ISO
- Trem2 (triggering receptor expressed on myeloid cells 2): enables, IDA PMID:12847223

Shown not to apply (1):
- Trem3 (triggering receptor expressed on myeloid cells 3): enables, IDA PMID:12847223

Identifier: GO:0070891
Parent terms: is a carbohydrate derivative binding
